Transcription factor: KLF15 (KLF transcription factor 15)
Species: Homo sapiens
Database: ChEA3 tissue library, ovary
Content: genes co-expressed with the factor in samples of this tissue

Co-expressed genes (300):
STBD1, UGT1A4, CD5L, MST1P2, SERPINF2, FTCD, CLEC4G, F12, HGFAC, TAT, ABAT, PGLYRP2, C8G, MAT1A, AGXT, ASGR2, SERPINA6, CYP8B1, REEP6, SLC6A1, VTN, CH507-152C13.3, SLC38A3, ASGR1, ACOX2,
APOC3, UGT2B4, CFHR2, GLTPD2, ALDH4A1, A1BG, CYP1A2, TFR2, FGL1, AHSG, F2, ADH1C, HPR, UGT1A1, FGG, MBL2, CYP3A7, ADH1A, APOH, LDHD, GPT, OTC, ARG1, FCN2, GCGR,
ANGPTL6, PLA2G12B, SERPINA4, SARDH, HAMP, HSD17B6, SLC25A47, C4BPA, SHC2, BHMT, RP11-611O2.2, CYP2A6, CYP2E1, KNG1, SORD, AC255093.1, BAAT, HPX, SLC13A5, ITIH4, APOA5, ALDOB, ITIH1, TTC38, RP11-162P23.2,
AMBP, SERPINA3, SERPINA11, AGT, CYP2C9, PCSK6, RBP4, ASPDH, ENPP7, ITIH3, GC, SLC22A1, ADH4, PROC, APOA2, ANGPTL3, APOB, IGFALS, SLC2A2, OIT3, GDF2, CYP2C8, PON3, CDHR5, TTR,
SLC27A5, RP4-608O15.3, TST, ACADS, SLC10A1, GLYCTK, F10, SERPINA7, SLCO1B1, CYP27A1, TM4SF5, GPC6, C3P1, C8B, CYP3A4, MASP2, ORM1, AKR7A3, APOA1, CHRNA4, CYP4F2, CFHR1, SERPINC1, GDF7, TMPRSS6,
PON1, SULT2A1, PLG, C8A, APCS, ACSL1, TMEM82, LPIN2, SHBG, UPB1, ALAD, ABCC6, ACSM2A, RP5-966M1.6, CYB5A, INHBC, TF, HPD, APOC4-APOC2, KHK, TCAF1P1, ALDH1L1, OR2I1, ALB, SLC22A7,
ADH1B, ZBTB16, AZGP1, LRRC8A, AADAC, FABP1, CYP4A11, SERTM2, FGA, ACSM5, PC, PRODH2, HAAO, INS-IGF2, APOC2, APOC1, HSD11B1, SCARB1, CETP, LBP, ADH6, APOE, TTPA, PAH, PAQR9,
PPARA, APOF, CHST13, SLC47A1, ALDH3A2, AOC3, F13B, DBH, MLXIPL, CPN1, AGMAT, MAOA, SERPINA1, F9, ORM2, SLC30A10, POR, FAM163B, HJV, CPB2, TMEM37, HNF4A, KIF13B, SERPINA10, KRT17P8,
F7, GPD1, ABCG8, MT1G, ASL, IGHV4-28, CDC14B, A1CF, LRRC3, CCDC69, AKR1C4, FGB, HAO1, LCAT, SORBS2, H2AC3P, STEAP3, NAXD, FETUB, MMUT, UGT2B10, DHCR24, SLC28A1, ACSS3, NR5A2,
MTARC2, LECT2, NUDT16, MBOAT4, OSGIN1, ECE1, CFHR5, MTTP, SMARCA1, SLC46A3, GATA4, APOC1P1, NPC1L1, STOM, AC005077.14, BHMT2, RHOU, SREBF2, PCYT2, RNF128, MOGAT2, ITPR1, ZEB2, FMO3, MGARP,
CDO1, SIK2, UROC1, PRKX, KLHL4, STAR, AFM, RP11-1113L8.2, ANG, SLC38A4, CCKBR, DPYS, MARCO, DNASE1L3, IGKV1-22, TMEM150C, TAB3, ALDH2, GRHPR, HABP2, UGT2B15, HYAL1, GLS2, PRKAR2B, TMEM176A,
SLC25A20, C2CD2, CYP11A1, ABCB11, RDH16, AOX1, AKR7L, PKLR, G6PC1, CEACAM21, C9, IGHV4-61, RP11-815D16.1, CUL4B, AC006538.4, SCD, HPN, CDHR2, HRG, MAP3K5, SPHKAP, SUN2, CYP51A1P2, SLC6A6, GREB1
